glycine encephalopathy
Mus musculus, Alliance of Genome Resources disease annotations

An amino acid metabolic disorder that involves abnormally high levels of the amino acid glycine in bodily fluids and tissues.

Identifier: DOID:9268
Synonyms: GCE; glycine encephalopathies; NKH; non ketotic hyperglycinemia; nonketotic hyperglycinemia; non-ketotic hyperglycinemias
Parent terms: is a autosomal recessive disease; is a Metabolic Brain Diseases, Inborn; is a amino acid metabolic disorder
Child terms with annotated genes: glycine encephalopathy 2 (1); glycine encephalopathy 1 (1); multiple mitochondrial dysfunctions syndrome 2 (1)
Evidence codes: IEA electronic annotation; TAS traceable author statement

Associated genes (5):
- Amt (aminomethyltransferase): implicated via orthology, IEA based on AMT (Hsa)
- Gldc (glycine decarboxylase): implicated, TAS (Gldc<Gt(EUCG0001d02)Hmgu>) PMID:25736695 | implicated via orthology, IEA based on GLDC (Hsa), Gldc (Dme), gldc (Dre)
- Gcsh (glycine cleavage system protein H (aminomethyl carrier)): implicated via orthology, IEA based on GCV3 (Sce)
- Lipt2 (lipoyl(octanoyl) transferase 2 (putative)): implicated via orthology, IEA based on LIP2 (Sce)
- Slc6a9 (solute carrier family 6 (neurotransmitter transporter, glycine), member 9): implicated, TAS (Slc6a9<tm1Betz>) PMID:14622582 | implicated via orthology, IEA based on SLC6A9 (Hsa)

Further genes annotated to more specific terms (1):
Bola3
